# alternative mRNA splicing, via spliceosome

Organism: Schizosaccharomyces pombe
Source: Gene Ontology annotations
Aspect: biological process
Evidence codes: IBA biological aspect of ancestor; IMP mutant phenotype; ISO sequence orthology

The process of generating multiple mRNA molecules from a given set of exons by differential use of exons from the primary transcript(s) to form multiple mature mRNAs that vary in their exon composition.

Genes annotated directly (7):
- cay1 (cactin): involved in, IMP PMID:36095128
- cip1 (RNA-binding protein Cip1): involved in, ISO
- cip2 (RNA-binding protein Cip2): involved in, ISO
- tls1 (splicing factor Tls1): involved in, IMP PMID:36095128
- dbp2 (DEAD-box ATP-dependent RNA helicase DBP2): involved in, IBA
- rbm17 (G-patch type RNA-binding protein): involved in, ISO
- sde2 (splicing regulator Sde2): involved in, IMP PMID:36095128

Identifier: GO:0000380
Synonyms: alternative nuclear mRNA splicing, via spliceosome
Parent terms: is a mRNA splicing, via spliceosome
